microRNA set: positive regulation of meiotic cell cycle (GO:0051446)
Species: Rattus norvegicus
Database: miEAA, GO Annotations indirect mature

microRNAs (2):
rno-miR-320-3p rno-miR-378a-3p
